Phenotype: abnormal xenobiotic pharmacokinetics
Species: Rattus norvegicus
Database: Rat Genome Database, Mammalian Phenotype annotations
Description: any anomaly in the absorption, distribution, metabolism or elimination of a compound foreign to living organisms
Identifier: MP:0008875
Synonyms: abnormal pharmacokinetics of xenobiotics
Parent terms: is a homeostasis/metabolism phenotype

Genes whose perturbation gives this phenotype (5):
- Abcb1a (ATP binding cassette subfamily B member 1A): PMID:22711747; PMID:24398459
- Abcc2 (ATP binding cassette subfamily C member 2): PMID:22711747
- Abcg2 (ATP binding cassette subfamily G member 2): PMID:22711747
- Cyp2c11 (cytochrome P450, subfamily 2, polypeptide 11): PMID:29444903
- Slco1b2 (solute carrier organic anion transporter family member 1B2): PMID:32528832
